Organism: Homo sapiens
Source: ChEA3 tissue library, heart
Content: genes co-expressed with the factor in samples of this tissue

Co-expressed genes (300):
PITX1, RSPO2, ATP6V1C2, SH2D7, CNTD1, DEGS2, AC009245.3, TFAP2A, CCDC74BP1, NACA4P, FOXP3, MTATP8P1, RSPH9, RP11-758I14.3, HOXA13, B3GNT4, CLDN10, TTC22, RPL23AP57, GS1-309P15.4, RP11-341N2.5, BRF2, POU5F1B, MMACHC, RPS19,
GTF2IRD1P1, RNASEK-C17orf49, RP11-290O12.1, RP11-356M20.2, RPL31P11, RAD9A, GS1-393G12.13, CATSPERH, RPS23, RPL23AP61, HPCA, CAPN12, RPL12P13, FOXQ1, PABPC3, RPS28, RPL17-C18orf32, DDTL, RPL37A, EME1, RPL10AP6, C1orf56, CIMIP2A, P2RX5-TAX1BP3, AP000568.2,
SLC30A8, FSCN3, ATP12A, S100Z, NKAIN4, GPR37L1, CENATAC, RP11-529J17.3, CLEC1B, CMTM7, SLC19A1, RPS2P7, P2RY11, CRH, GATC, RP11-468E2.2, ZBED2, CXCL14, RPLP1, RPL21P134, RPS27A, HPGD, TBCA, MED15P9, RPL23AP31,
CENPW, APOC1P1, CTD-2192J16.22, RP11-350G24.2, KMO, RP11-312J18.5, EIF5AL1, RPS14, SYCE1L, CLDN22, RPL23AP38, EGFL8, CCDC152, RP11-112J1.1, PFDN4, CST4, DEFA6, B3GAT2, DAQB-143M3.10, SNRPB2, GCC1, ERN2, KLLN, SNRPF, PRICKLE4,
AMZ2P1, DOC2A, GPR83, GPR87, NAP1L1P3, RPL34, SNX22, HMGB1P5, FAM133DP, PDZD7, HMGN1P38, CABP7, FIMP1, RPL38, EGFL6, TXNDC17, CLUL1, LDLRAD2, XAGE2, NUDT17, GSTA3, RPL36A, GRIN3B, RPS2P55, RP11-179A10.2,
RP1-292B18.1, SST, RP1-296G17.3, C5orf63, OXGR1, NEUROD1, S100A14, DMRT1, EPSTI1, PSMC1P10, RP11-561B11.2, RPA3, NUCKS1P1, PPT2-EGFL8, BEX5, TVP23A, XXBAC-BCX105D18.9, PDGFA, PROSER2, TRMT112, RP1-190J20.2, PLD4, DPPA3, DLX3, PTRHD1,
PRAC1, EIF2S2P3, DLX6, AL928654.7, RNF39, RP5-928E24.4, GGACT, SEM1, RPL31, RPL35A, NR1I3, SDR16C5, NECTIN4, SPAG8, TOMM20L, RPS26, RP11-367E12.4, SNRPG, DMRTA2, TMEM92, SYCP3, LRRC75A, COMMD6, RP11-804M7.1, XCL1,
GATA3, UNC93A, RPL37, NSA2, RBIS, CASKIN1, IL18BP, ZNF428, AGBL5, CTB-96E2.2, ZNF736P9Y, HOXD11, GLCCI1, CAMLG, CTSE, RP11-435I10.4, GPR62, RPS3, NSUN5P2, DPP10, SLC6A15, TMA7, TMEM200B, RP11-366M4.1, RPL41,
RP11-38O23.4, TREH, RPS6P22, CCN6, CNIH4, SPATS2L, CETN3, PAGE4, PCDHA5, ARSG, MCMDC2, MAGEA3, PCDH11Y, CCNI2, TMEM79, EIF2S2, PCMTD1P7, TMEM229A, ECEL1P2, NODAL, NOG, BOLA2, RPS6P12, POLR2E, PHYKPL,
TOMM7, C1D, PRSS16, CLVS1, SPDYA, RPS21, HSH2D, SLC4A5, RP11-315D16.2, TNFSF15, RPL5P34, SRP14, SUPT3H, RPL27A, GSTA2, PET100, LSM8, NEUROD2, SETD6, PCDHA12, PTCD1, FGF20, TMA16, BRD7P2, PHLDA2,
SNRNP27, AJAP1, CTD-2062F14.2, EEF1A1P25, POMP, AARD, RP11-49K24.6, KCNK12, FRG1, UPF3AP2, SNX6P1, CALY, RP11-1099M24.7, HOXD13, ARG2, WNT16, METTL5, PIN4, RIMS2, ARID3A, UBA52, PLAC8, AC010733.5, RASSF6, SERP1,
RPSAP48, NPC2, SC22CB-1E7.1, LENG9, NSUN5, TNIP3, RP4-583P15.15, ARL4D, FRG1DP, KAAG1, RPS27L, FGF23, AP4M1, CD72, TPM4P1, ACOT4, DRC12, SELENOH, TOMM22, MIF4GD, ST13P12, RPS13P2, RPL31P63, TFPI2, CTC-479C5.12

Transcription factor: DLX5 (distal-less homeobox 5)
